Skeletal dysplasia (part 1 of 3)
Homo sapiens, PanelApp Australia gene panels (green: diagnostic grade; amber: borderline; red: low evidence)

This panel contains genes associated with skeletal dysplasias. It has been compared against the Genomics England PanelApp 'Skeletal dysplasia' panel V8.6, with all discrepancies reviewed and resolved (January 2026). Depending on the specific clinical features present, consider applying the Osteogenesis Imperfecta, Osteoporosis and Osteopetrosis, and Hypophosphataemia or rickets panels.

Parent terms: is a Skeletal disorders

Genes on the panel (640):
- NBAS: green, (biallelic; Short stature, optic nerve atrophy, and Pelger-Huet anomaly, 614800) PMID:27789416
- UBA2: green, (monoallelic; ACCES syndrome, MIM# 619959; Split-Hand/Foot Malformation) PMID:31332306 PMID:31587267
- SOX11: green, (monoallelic; Coffin-Siris syndrome MONDO:0015452) PMID:26543203 PMID:29459093
- SLC26A2: green, (biallelic; multiple epiphyseal dysplasia; Epiphyseal dysplasia, multiple, 4)
- TWIST1: green, (monoallelic; Craniosynostosis, type 1 123100; Saethre-Chotzen syndrome with eyelid anomalies 101400)
- POR: green, (biallelic; Antley-Bixler syndrome with genital anomalies and disordered steroidogenesis 201750; Disordered steroidogenesis due to cytochrome P450 oxidoreductase 613571)
- CDK10: green, (biallelic; Al Kaissi syndrome, MONDO:0044324) PMID:41836559 PMID:40960173
- MYF5: green, (biallelic; Ophthalmoplegia, external, with rib and vertebral anomalies, MONDO:0032565) PMID:38927634 PMID:35186005
- ARCN1: green, (monoallelic; Short stature, rhizomelic, with microcephaly, micrognathia, and developmental delay (MIM#617164)) PMID:27476655 PMID:33154040
- MKS1: green, (biallelic; Meckel syndrome 1 249000; Bardet-Biedl syndrome 13 615990)
- PPIB: green, (biallelic; Osteogenesis imperfecta, type IX 259440; Osteogenesis imperfecta, type IX	259440)
- DONSON: green, (biallelic; Microcephaly, short stature, and limb abnormalities, MIM# 617604; Microcephaly-micromelia syndrome, MIM# 251230) PMID:28191891 PMID:28630177
- SOX9: green, (monoallelic; Campomelic dysplasia with autosomal sex reversal 114290; Campomelic dysplasia 114290)
- XRCC4: green, (biallelic; Short stature, microcephaly, and endocrine dysfunction 616541)
- MESD: green, (biallelic; Osteogenesis imperfecta, type XX, MIM#	618644) PMID:31564437
- LMNA: green, (both monoallelic and biallelic; Mandibuloacral dysplasia with type A lipodystrophy, MONDO:0009557; Hutchinson-Gilford progeria syndrome, MONDO:0008310)
- PDE4D: green, (monoallelic; Acrodysostosis 2, with or without hormone resistance	614613; Acrodysostosis 2, with or without hormone resistance 614613)
- NXN: green, (biallelic; Robinow syndrome, autosomal recessive 2 618529) PMID:29276006
- LRRC8C (leucine rich repeat containing 8 VRAC subunit C): amber, (monoallelic; TIMES syndrome MIM#621056) PMID:39623139
- TBXAS1: green, (biallelic; Ghosal hematodiaphyseal syndrome MIM#231095) PMID:18264100
- WDR4: green, (biallelic; Microcephaly, growth deficiency, seizures, and brain malformations, MONDO:0032690) PMID:28617965 PMID:26429597
- TONSL: green, (biallelic; Spondyloepimetaphyseal dysplasia, sponastrime type OMIM:271510; spondyloepimetaphyseal dysplasia, sponastrime type MONDO:0010068) PMID:30773277 PMID:30773278
- EDNRA: green, (monoallelic; Mandibulofacial dysostosis with alopecia, MIM# 616367) PMID:25772936 PMID:27671791
- PIGV: green, (biallelic; Hyperphosphatasia with mental retardation syndrome 1 239300)
- TCOF1: green, (monoallelic; Treacher Collins syndrome 1 154500)
- TRPS1: green, (monoallelic; Trichorhinophalangeal syndrome, type I 190350; Trichorhinophalangeal syndrome, type III 190351)
- NKX3-2: green, (biallelic; Spondylo-megaepiphyseal-metaphyseal dysplasia 613330)
- FGF23: green, (monoallelic; Osteomalacia, tumor-induced; Tumoral calcinosis, hyperphosphatemic, familial 211900)
- HHAT: green, (biallelic; Nivelon-Nivelon-Mabille syndrome	600092) PMID:24784881 PMID:30912300
- YY1AP1: green, (biallelic; Grange syndrome, MIM# 602531) PMID:31633303 PMID:30356112
- GZF1: green, (biallelic; Joint laxity, short stature, and myopia, MIM# 617662; Larsen-like syndrome) PMID:28475863 PMID:33009817
- POLR3A: green, (biallelic; Wiedemann-Rautenstrauch syndrome, MONDO:0009910)
- SLC34A1: green, (monoallelic; Nephrolithiasis/osteoporosis, hypophosphatemic, 1, 612286) PMID:12324554 PMID:25050900
- TERT: red, (both monoallelic and biallelic; Dyskeratosis congenita, MIM# 613989; Pulmonary fibrosis and/or bone marrow failure, telomere-related, 1, MIM# 614742) PMID:16247010 PMID:15814878
- BBS5: green, (biallelic; Polydactyly; Bardet Biedl syndrome 5, 615983)
- IQCE: green, (biallelic; postaxial polydactyly type A, MONDO:0019673) PMID:38818822 PMID:31549751
- SFRP4: green, (biallelic; Pyle disease, MIM#265900) PMID:31239337 PMID:28100910
- SOST (sclerostin): green, (both monoallelic and biallelic; Craniodiaphyseal dysplasia, autosomal dominant 122860; Van Buchem disease 239100)
- BMP5 (bone morphogenetic protein 5): red, (biallelic; Skeletal dysplasia, MONDO:0018230, BMP5-related; Skeletal dysostosis and atrioventricular septal defect)
- MGP: green, (both monoallelic and biallelic; Keutel syndrome	245150; skeletal dysplasia MONDO:0018230, MGP-related)
- DDX41: red, (biallelic; Bone dysplasia, ichthyosis, and dysmorphism)
- HDAC4: amber, (monoallelic; Albright hereditary osteodystrophy-like syndrome; Albright hereditary osteodystrophy type 3, Albright hereditary osteodystrophy-like syndrome, Brachydactyly-int) PMID:15521982 PMID:25402011
- CHSY1: green, (biallelic; Temtamy preaxial brachydactyly syndrome 605282)
- HYLS1: green, (Hydrolethalus syndrome MIM#236680) PMID:15843405 PMID:18648327
- ESCO2: green, (biallelic; SC phocomelia syndrome 269000; Roberts syndrome 268300)
- PHF6: green, (x-linked; Borjeson-Forssman-Lehmann syndrome, MIM# 301900) PMID:16912705
- KYNU: green, (biallelic; Hydroxykynureninuria MIM#236800; Vertebral, cardiac, renal, and limb defects syndrome 2 MIM#617661) PMID:17334708 PMID:28792876
- SIK3: amber, (biallelic; Spondyloepimetaphyseal dysplasia, Krakow type - #618162) PMID:30232230 PMID:22318228
- FKBP10: green, (biallelic; Osteogenesis imperfecta, type XI, 610968; Brucks syndrome 1 - 259450)
- ALG12: green, (biallelic; Congenital disorder of glycosylation, type Ig 607143)
- SBDS: green, (biallelic; Shwachman-Diamond syndrome	260400; Shwachman-Diamond syndrome 260400)
- P3H1: green, (biallelic; Osteogenesis imperfecta, type VIII 610915)
- TMEM165 (transmembrane protein 165): green, (biallelic; Congenital disorder of glycosylation, type IIk 614727)
- NPPC: red, (unknown; Overgrowth syndrome with 2q37 translocations) PMID:11259675
- ALX3: green, (biallelic; Frontonasal dysplasia 1 136760; Frontonasal dysplasia 1 136760 (frontorhiny))
- ERI1: green, (biallelic; Spondyloepimetaphyseal dysplasia, Guo-Salian type, MIM# 620663) PMID:37352860
- RASGRP2: green, (biallelic; Bleeding disorder, platelet-type, 18 615888, also with osteopetrosis like bone abnormalities and neurodevelopmental defects; Bleeding disorder, platelet-type, 1) PMID:18709451 PMID:24958846
- HMGB1: green, (monoallelic; brachyphalangy, polydactyly, and tibial aplasia/hypoplasia MIM#163905) PMID:36755093 PMID:34159400
- PUF60: green, (monoallelic; Verheij syndrome, 615583; Chromosome 8q24.3 deletion syndrome) PMID:28327570 PMID:24140112
- WNT3: red, (biallelic; Tetra-amelia syndrome 273395) PMID:14872406
- PGM3: green, (biallelic; Immunodeficiency 23	615816; Immunodeficiency 23 615816) PMID:24931394
- SATB2: green, (monoallelic; Glass syndrome, MIM# 612313; MONDO:0100147) PMID:35241104 PMID:29023086
- MKKS: green, (biallelic; Bardet-Biedl syndrome 6, 605231; Polydactyly)
- CD96: red, (C-syndrome 217750 (opitz trigonocephaly))
- MMP2: green, (biallelic; Multicentric osteolysis, nodulosis, and arthropathy 259600)
- PRDM1: green, (monoallelic; Split hand-foot malformation MONDO:0016576, PRDM1-related) PMID:38456586 PMID:37083955
- HPGD: green, (both monoallelic and biallelic; Digital clubbing, isolated congenital 119900; Cranioosteoarthropathy 259100)
- NIPBL: green, (monoallelic; Cornelia de Lange syndrome 1 122470) PMID:29379197 PMID:29440723
- ADI1: red, (unknown; No OMIM or G2P phenotype)
- ARHGAP31: green, (monoallelic; Adams-Oliver syndrome 1 100300) PMID:21565291 PMID:29924900
- MAN2C1: red, (unknown; alpha-Mannosidosis) PMID:6220608
- LMX1B: green, (monoallelic; Nail-patella syndrome 161200; Nail-patella syndrome	161200)
- ASXL2: green, (monoallelic; Shashi-Pena syndrome 617190; Shashi-Pena syndrome	617190) PMID:27693232
- ZBTB16: red, (biallelic; Skeletal defects, genital hypoplasia, and mental retardation 612447)
- INTS13: green, (biallelic; orofaciodigital syndrome, MONDO:0015375, INTS13-related) PMID:36229431
- ALX1: green, (biallelic; Frontonasal dysplasia 3 613456; Frontonasal dysplasia type 3 613456) PMID:20451171 PMID:27324866
- MIA3: green, (biallelic; Ondontochondrodysplasia 2 with hearing loss and diabetes , MIM#619269) PMID:32101163 PMID:33778321
- SERPINF1: green, (biallelic; OI/osteoporosis; osteogenesis imperfecta)
- DHCR24: green, (biallelic; Desmosterolosis, MONDO:0011217)
- CDH3: green, (biallelic; Ectodermal dysplasia, ectrodactyly, and macular dystrophy 225280) PMID:22140374 PMID:15805154
- TEDC1: green, (biallelic; Primary microcephaly, MONDO:0016660) PMID:39979680 PMID:38252227
- VCP: green, (monoallelic; Adams-Oliver syndrome MONDO:0007034, VCP-related) PMID:41979051
- ARL6: green, (biallelic; Polydactyly; Bardet-Biedl syndrome 3 600151) PMID:19858128 PMID:15314642
- CTSK: green, (biallelic; Pycnodysostosis 265800) PMID:28328823
- PSAT1: green, (biallelic; Neu-Laxova syndrome 2 616038)
- SF3B4: green, (monoallelic; Acrofacial dysostosis 1, Nager type 154400)
- CCNQ: green, (x-linked; syndactyly-telecanthus-anogenital and renal malformations syndrome MONDO:0010408) PMID:18297069 PMID:8818947
- CCN6: green, (biallelic; Arthropathy, progressive pseudorheumatoid, of childhood 208230; Spondyloepiphyseal dysplasia tarda with progressive arthropathy 208230)
- TMEM17: green, (biallelic; Meckel syndrome MONDO:0018921, TMEM17-related)
- COL1A1: green, (monoallelic; Ehlers-Danlos syndrome, type VIIA 130060; Osteogenesis imperfecta, type III 259420)
- GPC6: green, (biallelic; Omodysplasia 1 MIM#258315) PMID:19481194 PMID:32655339
- CTSA: green, (biallelic; Galactosialidosis 256540)
- PAX3: green, (both monoallelic and biallelic; Waardenburg syndrome, type 3, 148820; Craniofacial-deafness-hand syndrome, 122880) PMID:7726174 PMID:26443304
- PTBP1: green, (monoallelic; STAD syndrome, MIM# 621495) PMID:40965981
- ABL1: green, (monoallelic; Congenital heart defects and skeletal malformations syndrome, 617602) PMID:28288113 PMID:30855488
- GGCX: green, (biallelic; vitamin K-dependent clotting factors, combined deficiency of, type 1, MONDO:0010187) PMID:41521578 PMID:41030118
- CASR: green, (both monoallelic and biallelic; Hypocalcemia, autosomal dominant, with Bartter syndrome 601198; Hypocalcemia, autosomal dominant 601198)
- FAR1: red, (biallelic; Fatty acyl-CoA reductase 1 deficiency MONDO:0014510) PMID:33586168 PMID:25439727
- COL11A2: green, (biallelic; Fibrochondrogenesis 2 614524?; Otospondylomegaepiphyseal dysplasia 215150)
- EOGT: green, (biallelic; Adams Oliver syndrome 4)
- MSX2: green, (monoallelic; Parietal foramina 1 168500; Parietal foramina with cleidocranial dysplasia 168550)
- PCNT: green, (biallelic; Microcephalic osteodysplastic primordial dwarfism, type II 210720)
- B9D2: green, (biallelic; Joubert syndrome 34, MIM#614175; Meckel syndrome 10, MIM#614175) PMID:26092869 PMID:21763481
- CA2: green, (biallelic; Osteopetrosis, autosomal recessive 3, with renal tubular acidosis 259730)
- MYCN: green, (monoallelic; Feingold syndrome (Microcephaly-oculo-digito-esophageal-duodenal) 164280)
- KIAA0825: green, (biallelic; Postaxial polydactyly type A, MONDO:0019673) PMID:41010063 PMID:37107627
- TK1: amber, (monoallelic; Thoracolaryngopelvic dysplasia, MONDO:0008551)
- KIF7: green, (biallelic; Hydrolethalus syndrome 2 614120; Acrocallosal syndrome 200990)
- DHCR7 (7-dehydrocholesterol reductase): green, (biallelic; Smith-Lemli-Opitz syndrome 270400) PMID:9634533
- DOLPP1 (dolichyldiphosphatase 1): red, (unknown; Ceroid lipofuscinosis, neuronal, 3 (required for efficient N-glycosylation CDG with skeletal features))
- SLCO2A1: green, (both monoallelic and biallelic; Hypertrophic osteoarthropathy, primary, autosomal recessive 2	614441; Hypertrophic osteoarthropathy, primary, autosomal recessive 2 614441) PMID:23509104 PMID:27134495
- DYNC2I1: green, (biallelic; Short-rib thoracic dysplasia 8 with or without polydactyly 615503)
- YY1: green, (monoallelic; Gabriele-de Vries syndrome 617557; Gabriele-de Vries syndrome	617557) PMID:28575647
- ZMPSTE24: green, (biallelic; Restrictive dermopathy, lethal 275210; Mandibuloacral dysplasia with type B lipodystrophy 608612)
- DLL3: green, (biallelic; Spondylocostal dysostosis 1, autosomal recessive 277300)
- MBTPS2: green, (x-linked; Osteogenesis imperfecta, type 19, MONDO:0049223) PMID:37305034 PMID:34093655
- GINS3 (GINS complex subunit 3): green, (biallelic; Meier-Gorlin syndrome 9, MIM# 621512) PMID:35603789
- ARID1A: green, (monoallelic; Coffin-Siris) PMID:22426308 PMID:23929686
- ORC1: green, (biallelic; Meier-Gorlin syndrome 1 224690; Meier-Gorlin syndrome 1	224690)
- OSR2: green, (monoallelic; Skeletal dysplasia, MONDO:0018230, OSR2-related) PMID:41424369 PMID:21262216
- PIK3R1: green, (monoallelic; SHORT syndrome 269880)
- TDP2 (tyrosyl-DNA phosphodiesterase 2): red, (Dentinogenesis imperfecta, Shields type II, 125490)
- GNAS: green, (monoallelic; Pseudohypoparathyroidism Ia 103580; ACTH-independent macronodular adrenal hyperplasia 219080 IC)
- PYCR1: green, (biallelic; Cutis laxa, autosomal recessive, type IIIB 614438; Cutis laxa, autosomal recessive, type IIB 612940)
- GRK2: green, (biallelic; Jeune asphyxiating thoracic dystrophy (ATD), MONDO:0018770) PMID:33200460 PMID:38647386
- GNPTG: green, (biallelic; Mucolipidosis III gamma 252605)
- POLR1B: green, (monoallelic; Treacher-Collins syndrome type 4) PMID:31649276
- PRRX1: green, (both monoallelic and biallelic; Agnathia-otocephaly complex, MIM# 202650) PMID:21294718 PMID:22211708
- DDRGK1: green, (biallelic; Spondyloepimetaphyseal dysplasia, Shohat type, OMIM:602557) PMID:28263186 PMID:35377455
- TMEM67: red, (biallelic; COACH syndrome 216360; Meckel syndrome 3 607361)
- IFT80: green, (biallelic; Short-rib thoracic dysplasia 2 with or without polydactyly 611263)
- HES7: green, (biallelic; Spondylocostal dysostosis 4, autosomal recessive 613686)
- CTSC (cathepsin C): green, (biallelic; Haim-Munk syndrome 245010,; Haim-Munk syndrome 245010) PMID:26205983 PMID:15727652
- RAB3GAP2: green, (biallelic; Martsolf syndrome 1	MIM#212720) PMID:23420520 PMID:20967465
- CSPP1: green, (biallelic; ORPHA:475  Joubert syndrome; Joubert syndrome 21 	615636) PMID:24360803 PMID:24360808
- MEOX1: green, (biallelic; Klippel-Feil syndrome 2 214300)
- SLC35C1: green, (biallelic; GDP-fucose transporter deficiency (Disorders of multiple glycosylation and other glycosylation pathways); Congenital disorder of glycosylation, type IIc 266265) PMID:12476046 PMID:11326280
- IFITM5: green, (monoallelic; Osteogenesis imperfecta, type V MIM#610967) PMID:22863190 PMID:22863195
- ENPP5: red, (biallelic; Skeletal dysplasia, MONDO:0018230, ENPP5-related) PMID:40457511
- IFT122: green, (biallelic; Cranioectodermal dysplasia 1 218330)
- GDF3 (growth differentiation factor 3): red, (monoallelic; Klippel-Feil anomaly with laryngeal malformation - 613702) PMID:19864492
- FOXI3: green, (monoallelic; craniofacial microsomia 2, MONDO:0958194) PMID:41639043 PMID:40128339
- NOTCH3: green, (monoallelic; Lateral meningocele syndrome, MONDO:0007537) PMID:32141180
- TNFRSF11B: green, (both monoallelic and biallelic; juvenile Paget disease MONDO:0009394; chondrocalcinosis 1 MONDO:0010917) PMID:24743232 PMID:40735895
- ARSL: green, (x-linked; CHONDRODYSPLASIA PUNCTATA 1, X-LINKED; X-linked recessive chondrodysplasia punctata)
- DIS3L2: green, (biallelic; Perlman syndrome 267000) PMID:22306653
- FLNA: green, (x-linked; Frontometaphyseal dysplasia 305620; Otopalatodigital syndrome, type II -304120)
- PEX6: green, (biallelic; Peroxisome biogenesis disorder 4A (Zellweger), MIM# 614862)
- DMRT2: green, (biallelic; Spondylocostal dysostosis 7, autosomal recessive, MIM# 621523) PMID:29681102
- AGA: green, (biallelic; Aspartylglucosaminuria, MIM# 208400; MONDO:0008830) PMID:1703489 PMID:1904874
- EXT1: green, (monoallelic; trichorhinophalangeal syndrome type 2 -150230; Exostoses, multiple, type  13370)
- LARP7: green, (biallelic; microcephalic primordial dwarfism, Alazami type, MONDO:0014031) PMID:40129845 PMID:37529055
- WNT7A: green, (biallelic; Fuhrmann syndrome, MIM# 228930; Ulna and fibula, absence of, with severe limb deficiency, MIM# 276820) PMID:21344627 PMID:20949531
- DVL1: green, (monoallelic; Robinow syndrome, autosomal dominant 2, MIM# 616331) PMID:25817014 PMID:25817016
- OBSL1: green, (biallelic; 3-M syndrome 2 612921)
- DPAGT1: green, (biallelic; Myasthenic syndrome, congenital, 13, with tubular aggregates 614750; UDP-GlcNAc:Dol-P-GlcNac-P transferase deficiency (Disorders of protein N-glycosylation)) PMID:12872255 PMID:22304930
- WDR35: green, (biallelic; Cranioectodermal dysplasia 2 613610; Short-rib thoracic dysplasia 7 with or without polydactyly 614091)
- PORCN (porcupine O-acyltransferase): green, (x-linked; Focal dermal hypoplasia, MIM# 305600)
- FIG4: green, (biallelic; Yunis-Varon syndrome, MONDO:0008995)
- S1PR2: green, (biallelic; Sensorineural hearing loss disorder MONDO:0020678, S1PR2-related; Congenital limb malformation, MONDO:0019054, S1PR2-related) PMID:26805784 PMID:29776397
- POLR1D: green, (both monoallelic and biallelic; Treacher Collins syndrome 2 613717)
- WNT5A: green, (monoallelic; Robinow syndrome, autosomal dominant 1 180700)
- VDR: green, (biallelic; Rickets, vitamin D-resistant, type IIA, 277440)
- SLC35B2: amber, (biallelic; Leukodystrophy, hypomyelinating, 26, with chondrodysplasia, MIM# 620269)
- CBFB: green, (monoallelic; cleidocranial dysplasia (MONDO#0007340), CBFB-related) PMID:36241386
- PTH1R: green, (both monoallelic and biallelic; Failure of tooth eruption, primary 125350; Eiken syndrome 600002)
- TBX3: green, (monoallelic; Ulnar-mammary syndrome 181450) PMID:30654152 PMID:28145909
- TAB2: green, (monoallelic; Mitral valve disease, cardiomyopathy, short stature and hypermobility, Noonan syndrome-like; Congenital heart defects, nonsyndromic, 2 (MIM#614980)) PMID:34456334 PMID:36000780
- SLC13A1: amber, (biallelic; Hyposulfataemia with skeletal dysplasia, MIM# 621654) PMID:36175384 PMID:39925707
- CYP2R1: green, (biallelic; Rickets due to defect in vitamin D 25-hydroxylation, 600081) PMID:22855339 PMID:15128933
- RPGRIP1L: green, (biallelic; COACH syndrome 216360; Joubert syndrome 7 611560)
- NPR3: green, (biallelic; Boudin-Mortier syndrome, MONDO:0859194) PMID:40171685 PMID:35233476
- RPL13: green, (monoallelic; Spondyloepimetaphyseal Dysplasia with Severe Short Stature) PMID:31630789
- HOXA11: red, (monoallelic; Radioulnar synostosis with amegakaryocytic thrombocytopenia 1 605432) PMID:11101832
- CDT1: green, (biallelic; Meier-Gorlin syndrome 4 613804)
- DLL4 (delta like canonical Notch ligand 4): green, (monoallelic; Adams-Oliver syndrome 6, 616589) PMID:26299364
- COMP: green, (monoallelic; Epiphyseal dysplasia, multiple, 1 132400; Pseudoachondroplasia 177170)
- RAB23: green, (biallelic; Carpenter syndrome 201000)
- ATRIP: green, (biallelic; Seckel syndrome, MONDO:0019342, ATRIP-related) PMID:40029331
- IFT140: green, (biallelic; Short-rib thoracic dysplasia 9 with of without polydactyly, 266920)
- MASP1: green, (biallelic; 3MC syndrome 1 - 257920)
- VAC14: red, (biallelic; Yunis-Varon syndrome (YVS) (includes multiple skeletal anomalies)) PMID:28635952
- ANKH: green, (monoallelic; Chondrocalcinosis 2 118600; Craniometaphyseal dysplasia 123000)
- COL9A2: green, (both monoallelic and biallelic; Stickler syndrome, type V, 614284; Epiphyseal dysplasia, multiple, 2 600204)
- CUL7 (cullin 7): green, (biallelic; 3-M syndrome 1, MIM# 273750; Yakut short stature syndrome) PMID:16142236 PMID:19225462
- GSC: green, (biallelic; Short stature, auditory canal atresia, mandibular hypoplasia, skeletal abnormalities, MIM# 602471) PMID:24290375
- MECOM: green, (monoallelic; Radioulnar synostosis with amegakaryocytic thrombocytopenia 2, OMIM # 616738; Radioulnar synostosis without hematological aberration, no OMIM #)
- FBN1: green, (monoallelic; Acromicric dysplasia, MONDO:0007055; Geleophysic dysplasia 2, MONDO:0013612)
- IL6ST: green, (biallelic; Stuve-Wiedemann syndrome 2, MONDO:0030756) PMID:40835206 PMID:38133879
- XYLT1: green, (biallelic; Desbuquois dysplasia 2	615777; Desbuquois dysplasia 2 615777)
- FBN2: green, (monoallelic; Contractural arachnodactyly, congenital 121050) PMID:33571691
- IDH2: red, (unknown; D-2-hydroxyglutaric aciduria 2 613657; Ollier disease/ Dyschondroplasia 166000) PMID:22057234 PMID:22057236
- HDAC5: red, (unknown; osteoporosis) PMID:26723575
- PIK3CA: red, (CLOVES 612918)
- ARSB: green, (biallelic; Mucopolysaccharidosis type VI (Maroteaux-Lamy), MIM# 253200; MONDO:0009661) PMID:11668612
- PHEX: green, (x-linked; Hypophosphatemic rickets, X-linked dominant 307800)
- EBP: green, (x-linked; MEND syndrome; CDPXLD) PMID:12509714
- TCIRG1: green, (biallelic; Osteopetrosis, autosomal recessive 1 259700)
- TRIM32: red, (Polydactyly; Bardet-Biedl syndrome 11, 615988)
- ADAMTS10: green, (biallelic; Weill-Marchesani syndrome 1, recessive, 277600) PMID:19836009 PMID:30060141
- GORAB: green, (biallelic; Geroderma osteodysplasticum 231070)
- TMEM231: green, (biallelic; Meckel syndrome 11 615397; Joubert syndrome 20 614970)
- PRKACA: green, (monoallelic; Cardioacrofacial dysplasia 1, MONDO:0030876) PMID:33058759 PMID:31130284
- TRPV6: green, (biallelic; Hyperparathyroidism, transient neonatal, 618188) PMID:29861107
- SMARCB1: green, (monoallelic; Coffin-Siris syndrome 3, MIM# 614608) PMID:34205270 PMID:31530938
- CPLANE2: green, (biallelic; Ciliopathy, MONDO:0005308, CPLANE2-related) PMID:40593758 PMID:39386566
- DPM2: red, (biallelic; Congenital disorder of glycosylation, type Iu	615042)
- GALNS: green, (biallelic; Mucopolysaccharidosis IVA, MIM# 253000; MONDO:0009659)
- ACAN: green, (both monoallelic and biallelic; Spondyloepiphyseal dysplasia, Kimberley type 608361; Osteochondritis dissecans, short stature, and early-onset osteoarthritis 165800) PMID:24762113 PMID:27870580
- SMC1A (structural maintenance of chromosomes 1A): green, (x-linked; Cornelia de Lange syndrome 2 300590)
- KMT2D: green, (monoallelic; Kabuki syndrome 1 - 147920)
- DVL3: green, (monoallelic; Robinow syndrome, autosomal dominant 3, 616894) PMID:26924530
- SERPINH1: green, (biallelic; Osteogenesis imperfecta, type X, 613848; OI3) PMID:20188343 PMID:25510505
- FGF16: green, (x-linked; Metacarpal 4-5 fusion	309630; Metacarpal 4-5 fusion 309630)
- C2CD3: green, (biallelic; Orofaciodigital syndrome XIV 615948)
- MPDU1: green, (biallelic; Congenital disorder of glycosylation, type If, MIM# 609180; MPDU1-CDG, MONDO:0012211) PMID:11733564 PMID:11733556
- AIFM1: green, (x-linked; spondyloepimetaphyseal dysplasia, Bieganski type, MONDO:0010275; Spondyloepimetaphyseal dysplasia, X-linked, with hypomyelinating leukodystrophy, MIM# 300232) PMID:33439541 PMID:28842795
- IL1RN: green, (biallelic; Interleukin 1 receptor antagonist deficiency	612852; Interleukin 1 receptor antagonist deficiency 612852)
- ADAMTSL2: green, (biallelic; Geleophysic dysplasia 1 MIM#231050; Lethal short-limb skeletal dysplasia Al-Gazali type (OMIM %601356)) PMID:33369194 PMID:26879370
- SUMF1: green, (biallelic; Multiple sulfatase deficiency 272200)
- SLC39A13: green, (biallelic; Spondylocheirodysplasia, Ehlers-Danlos syndrome-like 612350)
- TAPT1: amber, (biallelic; Osteochondrodysplasia, complex lethal, Symoens-Barnes-Gistelinck type	616897) PMID:26365339 PMID:36697720
